# ZNF155 (zinc finger protein 155)

Organism: Homo sapiens
Source: ChEA3 tissue library, brain
Content: genes co-expressed with the factor in samples of this tissue

Co-expressed genes (300):
RP11-345E19.2, PPP1CB, SLC35F1, RP11-568K15.2, TM4SF19-DYNLT2B, UBA6, CSNK1A1, WTAP, UBE2W, SAT1, RP11-572P18.1, C3orf70, SLC39A9, RPL23AP92, DDX5, DMTF1, OR2T8, KLHL28, SEPTIN7P4, REV3L, RP3-363L9.1, SRGAP2C, SAR1A, GPSM2, RP11-110I1.5,
RPL23AP68, LIMA1, NDC80, EIF4E, MMS22L, RP11-702L6.1, CHP1, KRT18P52, MCOLN3, KB-1433G4.1, PARP9, THUMPD1, TMEM39A, RP11-402G3.3, LCLAT1, PARPBP, RSPRY1, PGGT1B, RP11-451O13.1, HBP1, FAM111A, TTK, STMN1, ZNF518B, NUSAP1,
DDX3X, PLEKHH2, PON2, MTPAP, NHSL1, CENPE, SRSF6, MED23, HAT1, POLR2B, TRIM43CP, UBA3, AP002962.1, SEPTIN7, RBPJ, CALM2, HNMT, RP11-852E15.1, GNAI3, MAP3K2, TOP2A, PAPOLA, LDHB, ETV4, FAUP2,
TOP2B, XRCC6P4, MORF4L1, SNRPCP4, ANKRD10, RNF133, RPL32P28, SEMA5A, TLK1, ZNF638, BNIP2, MRPS33P2, NUP43, FAM171B, COMMD3-BMI1, CKAP5, CHD9, DCLRE1C, CCNB1, PCMTD2, CD164, ARID2, TXNP6, ARF6, THOC2,
FANCD2, PAN3, RNF217, CCNB2, OR13Z3P, MORF4L2, AASDH, RP11-362I1.2, NUP107, SEC24A, ING3, PRKD3, CAPZA1, ORC3, BAG4, SDCBP, STT3A, OR2L2, HTN3, HMGN2, BCLAF1, PITPNB, NAA25, PDCL2, UBXN2B,
PSMA2, YWHAQP6, EIF3E, CBR4, ELOBP3, MAPK1IP1L, CALU, SALL3, ADAM5, PSMA4, SEC22B, PDGFC, TOB1, SNX18P1Y, EFCAB3, RP11-684B20.1, RO60, PARP15, MARCKS, KPNA2, CDK1, PPP1R12A, TSC22D2, TCF12, DLGAP5,
SRGAP2B, ANGPTL1, MTND3P22, ECT2, ZNF841, DNTTIP2, MIR9-1HG, KRT18P14, IBTK, SNRPGP10, ZNF655, RANP3, SRSF3, CCND2, RFX3, LDHAL6CP, MAP3K1, RP11-109N23.5, ZNF791, ZNF439, RP11-346C16.6, TMEM33, SPTLC1, HMGCS1, ELOVL6,
ZNF286A, FAM76A, TRIM59, KLF17P2, MED21, NPY, OGT, FABP7, MTERF1, FRYL, C6orf62, FRMD6, RACGAP1, ARL6IP1, PAPOLB, SEPTIN7P5, AP3M1, PATE4, SLC38A2, APOL4, MCTP2, ALDH9A1, RRM1, COPS2, KANSL1,
DDX6, BZW1, RP11-730B22.1, SLFN12, INSL3, MCFD2, CORO1C, TMEM263, CTD-2554C21.2, NDC1, PSPHP1, PHC3, Z69890.1, OGA, PPP6R3, CAPZA2, LAPTM4A, RAD54B, NBPF14, ASCC1, RDH16, RIMKLB, BNIP3L, PFN2, JKAMP,
GPR180, RP11-1070B7.3, ATP5F1AP10, SETP15, RP11-153M7.3, ZNF418, RFTN2, TRIB2, SAR1B, EIF4G2, RBL2, CCNYL2, FANCL, SET, UBR2, SPRY1, DUSP6, SEL1L3, CATSPER4, EIF1AY, CHD1, OR2X1P, CDC42BPA, HSPE1-MOB4, PRTFDC1,
SSR1, KIF23, HPR, TIA1, ELOVL2, PGM3, NPAT, GNE, ARHGAP1, JMJD1C, CCDC14, THRAP3, HIBCH, HERC4, SLC35F5, CDC23, PTPRZ1, SPDYE2, CAMK2D, ZNF93, SF3B1, VPS35, DENND4C, NUF2, TOR1AIP2,
ENAH, RP11-21M7.2, SBNO1, ANP32E, ETV5, POTEC, HLA-P, MORF4L1P5, MORC4, WDR35, ATAD1, OPHN1, IFNGR1, POU5F2, WEE1, ASPM, PDS5B, COPB1, NBPF8, RP11-504P24.3, B3GALT1, RP11-98J23.2, PIBF1, WDR75, TAS2R43
